GO0043491 protein kinase b signaling cascade
Mus musculus, miEAA, miRWalk GO mature

microRNAs (31):
- mmu-let-7b-5p
- mmu-miR-101a-3p
- mmu-miR-122-5p
- mmu-miR-124-3p
- mmu-miR-125b-5p
- mmu-mir-132
- mmu-miR-132-3p
- mmu-miR-145a-5p
- mmu-miR-149-5p
- mmu-miR-15a-5p
- mmu-miR-17-5p
- mmu-miR-18a-5p
- mmu-miR-19b-3p
- mmu-miR-205-5p
- mmu-miR-20a-5p
- mmu-miR-214-3p
- mmu-miR-216a-5p
- mmu-miR-217-5p
- mmu-miR-21a-5p
- mmu-miR-26a-5p
- mmu-miR-297a-5p
- mmu-miR-298-5p
- mmu-miR-301b-3p
- mmu-miR-324-3p
- mmu-miR-34b-5p
- mmu-miR-351-5p
- mmu-mir-483
- mmu-miR-486a-5p
- mmu-miR-709
- mmu-miR-758-3p
- mmu-miR-7b-5p
